Dibothriocephalus dendriticus: curated Gene Ontology annotations
Source: UniProt-GOA
Evidence codes: ISS sequence or structural similarity

ATP hydrolysis activity (molecular function, GO:0016887)
- ACT1 (Actin-1/4): enables, ISS
- ACT6 (Actin-6): enables, ISS
- ACT2 (Actin-2): enables, ISS
- ACT3 (Actin-3): enables, ISS
- ACT5 (Actin-5): enables, ISS
